Set: male reproductive system disease
Species: Homo sapiens
Database: Harmonizome dataset GWASdb SNP-Disease Associations
Description: A reproductive system disease that affects male reproductive organs. (Human Disease Ontology, DOID_48)
Link: http://jjwanglab.org/gwasdb/gwasdb2/gwasdb2/go_trait/DOID:48
Set type: disease
Association: gene-disease associations by manual GWAS curation
Measurement: genetic association by data aggregation from genome-wide association and other genetic association studies

Genes (99):
PTK2, CHSY1, CFB, HLA-DRA, TDRKH, TSBP1, FAT1, NALF1, BTNL2, MOBP, LOC100289473, SOX5, PTPRD, GALNT12, SLCO5A1, CRPPA, PDE3A, MARCO, ESR2, ANAPC4, ASTN2, NOTCH4, NTM, CRACR2A, AHCY,
MCPH1, AOX2P, DNAH10, GPA33, PCSK5, CFAP77, CNTN4, PTAR1, OR56A4, KDM4C, PHF2P1, MACROD2, CNTN5, MAGI2, LINGO2, LHFPL3, RPTOR, AGBL1, TSNARE1, WWC1, EPSTI1, GPR75-ASB3, SCHIP1, SHANK1, DISP2,
ROBO1, DSCAML1, CDK19, TMEM35A, LOC647323, UROC1, CNOT2, AVEN, USP8, DPF3, ASIC2, PCDH7, ERLEC1, RYR2, NELL1, PDZRN4, CSMD1, SDK2, MS4A15, SLC36A1, CACNG4, KTN1, POU6F2, LOC100288181, LOC339298,
ASB3, CDCP1, PENK, FAM169BP, LPP, PRNT, ALDH9A1, PKNOX2, PEBP4, CKMT2, STK32C, SGSM1, KANK1, ZBTB7C, NPHP4, ARHGAP42, PPM1L, PDZD2, ARMC9, SLC35F4, TMPRSS4, TEX36, FRMD4A, PSAT1
